# TPKI-91

Organism: Homo sapiens
Source: Probes & Drugs

Targets (4):
- CLK1 (CDC like kinase 1): inhibitor; biochemical pActivity 6.26
- CLK4 (CDC like kinase 4): inhibitor; biochemical pActivity 6.22
- GSK3A (glycogen synthase kinase 3 alpha): inhibitor; biochemical pActivity 6.88
- GSK3B (glycogen synthase kinase 3 beta): inhibitor; biochemical pActivity 7.14
